oculocutaneous albinism type VII
Mus musculus, Alliance of Genome Resources disease annotations

An oculocutaneous albinism that has material basis in an autosomal recessive mutation of C10orf11 on chromosome 10q22.2-q22.3.

Identifier: DOID:0070100
Synonyms: OCA7; oculocutaneous albinism type 7
Parent terms: is a Nonsyndromic Oculocutaneous Albinism
Evidence codes: IEA electronic annotation

Associated genes (1):
- Lrmda (leucine rich melanocyte differentiation associated): implicated via orthology, IEA based on LRMDA (Hsa)
